Organism: Canis lupus familiaris
Source: Gene Ontology annotations
Aspect: molecular function
Evidence codes: IBA biological aspect of ancestor; IEA electronic annotation

Genes annotated directly (2):
- SLC35B1 (solute carrier family 35 member B1): enables, IBA; IEA
- SLC35D3 (solute carrier family 35 member D3): enables, IEA

GO term: UDP-glucose transmembrane transporter activity
Enables the transfer of a UDP-glucose from one side of a membrane to the other. UDP-glucose is a substance composed of glucose in glycosidic linkage with uridine diphosphate.
Identifier: GO:0005460
Parent terms: is a pyrimidine nucleotide-sugar transmembrane transporter activity
